Organism: Homo sapiens
Source: DisGeNET, curated associations
Class: Mental or Behavioral Dysfunction

Associated genes (268):
- ADH1B: score 0.70; CTD, PSYGENET; 8 papers
- ADH1C: score 0.70; CTD, PSYGENET; 6 papers
- ALDH2: score 0.70; CTD, PSYGENET; 7 papers
- GABRA2: score 0.70; CTD, PSYGENET; 6 papers
- HTR2A: score 0.70; CTD, PSYGENET; 5 papers
- CYP2E1: score 0.60; CTD, PSYGENET; 6 papers
- NPY: score 0.60; CTD, PSYGENET; 6 papers
- OPRM1: score 0.60; CTD, PSYGENET; 6 papers
- PDYN: score 0.60; CTD, PSYGENET; 7 papers
- SLC6A4: score 0.60; CTD, PSYGENET; 7 papers
- SNCA: score 0.58; CTD, PSYGENET; 6 papers
- CHRNA5: score 0.56; CTD, PSYGENET; 5 papers
- GABBR1: score 0.56; CTD, PSYGENET; 5 papers
- TACR1: score 0.55; CTD, PSYGENET; 5 papers
- TAS2R38: score 0.54; CTD, PSYGENET; 4 papers
- CCKAR: score 0.53; CTD, PSYGENET; 6 papers
- CHRNA3: score 0.53; CTD, PSYGENET; 4 papers
- GABRG2: score 0.53; CTD, PSYGENET; 3 papers
- NPY2R: score 0.53; CTD, PSYGENET; 2 papers
- SLC29A1: score 0.52; PSYGENET; 2 papers
- GGT1: score 0.51; CTD; 1 papers
- SHBG: score 0.51; CTD, PSYGENET; 2 papers
- TACR3 (tachykinin receptor 3): score 0.51; CTD, PSYGENET; 1 papers
- ADH4: score 0.50; PSYGENET; 4 papers
- FTO: score 0.43; PSYGENET; 3 papers
- CTNNA2: score 0.42; PSYGENET; 1 papers
- KIAA0040: score 0.42; PSYGENET; 3 papers
- PKNOX2: score 0.42; PSYGENET; 2 papers
- SERINC2: score 0.42; PSYGENET; 1 papers
- KCNJ6: score 0.41; PSYGENET; 2 papers
- THSD7B (thrombospondin type 1 domain containing 7B): score 0.41; PSYGENET; 1 papers
- LINC02694: score 0.41; PSYGENET; 1 papers
- BDNF: score 0.40; PSYGENET; 5 papers
- CHRM2: score 0.40; PSYGENET; 5 papers
- COMT: score 0.40; CTD; 1 papers
- CRHR1 (corticotropin releasing hormone receptor 1): score 0.40; PSYGENET; 5 papers
- DBH: score 0.40; PSYGENET; 5 papers
- DRD2: score 0.40; PSYGENET; 5 papers
- DRD3: score 0.40; PSYGENET; 5 papers
- DRD4: score 0.40; PSYGENET; 5 papers
- HTR1B: score 0.40; PSYGENET; 5 papers
- MAOA: score 0.40; PSYGENET; 5 papers
- OPRK1: score 0.40; PSYGENET; 5 papers
- POMC: score 0.40; PSYGENET; 5 papers
- SLC6A3 (solute carrier family 6 member 3): score 0.40; PSYGENET; 5 papers
- AKR1A1: score 0.40; PSYGENET; 5 papers
- ANKK1: score 0.40; PSYGENET; 5 papers
- ALDH1A1: score 0.39; PSYGENET; 5 papers
- CRH: score 0.39; PSYGENET; 5 papers
- MAOB: score 0.39; PSYGENET; 5 papers
- GRIN2B: score 0.38; PSYGENET; 5 papers
- CNR1: score 0.37; PSYGENET; 5 papers
- ADH7: score 0.36; PSYGENET; 5 papers
- HTR1A: score 0.36; PSYGENET; 5 papers
- HTR2C: score 0.36; PSYGENET; 5 papers
- MTHFR: score 0.36; PSYGENET; 5 papers
- TH (tyrosine hydroxylase): score 0.36; PSYGENET; 5 papers
- TPH1: score 0.36; PSYGENET; 5 papers
- GAD1: score 0.35; PSYGENET; 5 papers
- GATA4: score 0.35; CTD; 1 papers
- NFKB1: score 0.35; PSYGENET; 4 papers
- TRH (thyrotropin releasing hormone): score 0.35; PSYGENET; 4 papers
- APOE: score 0.34; PSYGENET; 4 papers
- CCK: score 0.34; PSYGENET; 2 papers
- GABRA1: score 0.34; PSYGENET; 3 papers
- GABRA6: score 0.34; PSYGENET; 3 papers
- GABRB1: score 0.34; PSYGENET; 5 papers
- GABRB3: score 0.34; PSYGENET; 4 papers
- GRIN2A: score 0.34; PSYGENET; 4 papers
- HTR3A: score 0.34; PSYGENET; 4 papers
- IL6: score 0.34; PSYGENET; 2 papers
- OPRL1: score 0.34; PSYGENET; 3 papers
- MPDZ: score 0.34; PSYGENET; 4 papers
- ADH1A: score 0.33; PSYGENET; 5 papers
- ADH5: score 0.33; PSYGENET; 1 papers
- ARSA: score 0.33; PSYGENET; 4 papers
- CHRNA4: score 0.33; PSYGENET; 4 papers
- CHRNB4: score 0.33; PSYGENET; 3 papers
- DRD1: score 0.33; PSYGENET; 5 papers
- GABRG1: score 0.33; PSYGENET; 4 papers
- GH1: score 0.33; PSYGENET; 5 papers
- GLUL: score 0.33; PSYGENET; 2 papers
- GRIN1: score 0.33; PSYGENET; 3 papers
- GRM8: score 0.33; PSYGENET; 1 papers
- HNMT: score 0.33; PSYGENET; 3 papers
- HTR7: score 0.33; PSYGENET; 2 papers
- IL1B: score 0.33; PSYGENET; 4 papers
- IL1RN: score 0.33; PSYGENET; 2 papers
- IL10: score 0.33; PSYGENET; 3 papers
- LEP: score 0.33; PSYGENET; 1 papers
- MMP9: score 0.33; PSYGENET; 3 papers
- NTRK2: score 0.33; PSYGENET; 1 papers
- NR4A2: score 0.33; PSYGENET; 1 papers
- OPRD1 (opioid receptor delta 1): score 0.33; PSYGENET; 4 papers
- SLC6A2: score 0.33; PSYGENET; 5 papers
- HTR3B: score 0.33; PSYGENET; 4 papers
- CLOCK (clock circadian regulator): score 0.33; PSYGENET; 1 papers
- GAL: score 0.33; PSYGENET; 2 papers
- SGIP1: score 0.33; PSYGENET; 2 papers
- ABO: score 0.32; PSYGENET; 2 papers
- ADRA2A: score 0.32; PSYGENET; 2 papers
- CAT: score 0.32; PSYGENET; 2 papers
- CDH11: score 0.32; PSYGENET; 2 papers
- CDH13: score 0.32; PSYGENET; 3 papers
- CHRNB3: score 0.32; PSYGENET; 1 papers
- CREB1: score 0.32; PSYGENET; 3 papers
- CRHBP: score 0.32; PSYGENET; 3 papers
- ACE: score 0.32; PSYGENET; 3 papers
- FYN: score 0.32; PSYGENET; 1 papers
- GABRB2: score 0.32; PSYGENET; 3 papers
- GABRG3: score 0.32; PSYGENET; 1 papers
- GRIK1: score 0.32; PSYGENET; 1 papers
- GRIK3: score 0.32; PSYGENET; 2 papers
- GRM1 (glutamate metabotropic receptor 1): score 0.32; PSYGENET; 1 papers
- HMGB1 (high mobility group box 1): score 0.32; PSYGENET; 1 papers
- NTSR1: score 0.32; PSYGENET; 1 papers
- OXT: score 0.32; PSYGENET; 1 papers
- SLC1A2: score 0.32; PSYGENET; 3 papers
- SLC18A2: score 0.32; PSYGENET; 3 papers
- SNRNP70: score 0.32; PSYGENET; 2 papers
- SRD5A1: score 0.32; PSYGENET; 2 papers
- TAC1: score 0.32; PSYGENET; 3 papers
- TKT (transketolase): score 0.32; PSYGENET; 2 papers
- TP53 (tumor protein p53): score 0.32; PSYGENET; 2 papers
- PTP4A1: score 0.32; PSYGENET; 2 papers
- AKR1C3: score 0.32; PSYGENET; 2 papers
- SGCE (sarcoglycan epsilon): score 0.32; PSYGENET; 2 papers
- PHF3: score 0.32; PSYGENET; 2 papers
- CNTNAP2: score 0.32; PSYGENET; 1 papers
- DKK2: score 0.32; PSYGENET; 1 papers
- TTC12: score 0.32; PSYGENET; 3 papers
- SDHAF3: score 0.32; PSYGENET; 2 papers
- ZNF699: score 0.32; PSYGENET; 1 papers
- NAT1: score 0.31; PSYGENET; 1 papers
- ADCY7: score 0.31; PSYGENET; 1 papers
- ADH6: score 0.31; PSYGENET; 1 papers
- ALDH3B2 (aldehyde dehydrogenase 3 family member B2): score 0.31; PSYGENET; 1 papers
- ALK: score 0.31; PSYGENET; 1 papers
- AR: score 0.31; PSYGENET; 2 papers
- ASTN1 (astrotactin 1): score 0.31; PSYGENET; 1 papers
- CAMK2A: score 0.31; PSYGENET; 1 papers
- CDH12: score 0.31; PSYGENET; 2 papers
- CDH15: score 0.31; PSYGENET; 1 papers
- AKR1C4: score 0.31; PSYGENET; 1 papers
- CNR2: score 0.31; PSYGENET; 1 papers
- CYP2A13: score 0.31; PSYGENET; 1 papers
- DPYSL2: score 0.31; PSYGENET; 1 papers
- EPHX1: score 0.31; PSYGENET; 1 papers
- FABP2: score 0.31; PSYGENET; 1 papers
- PTK2B (protein tyrosine kinase 2 beta): score 0.31; PSYGENET; 1 papers
- GABRA5: score 0.31; PSYGENET; 1 papers
- GABRR1: score 0.31; PSYGENET; 1 papers
- GABRR2: score 0.31; PSYGENET; 1 papers
- GAP43: score 0.31; PSYGENET; 1 papers
- GAPDH: score 0.31; PSYGENET; 1 papers
- GHSR: score 0.31; CTD; 1 papers
- GLI2 (GLI family zinc finger 2): score 0.31; PSYGENET; 1 papers
- GRM2: score 0.31; PSYGENET; 1 papers
- GRM3: score 0.31; PSYGENET; 1 papers
- GRM7: score 0.31; PSYGENET; 1 papers
- HLA-DRA: score 0.31; PSYGENET; 1 papers
- KPNA3: score 0.31; PSYGENET; 1 papers
- MOBP: score 0.31; PSYGENET; 1 papers
- MOG: score 0.31; PSYGENET; 1 papers
- NCAM1 (neural cell adhesion molecule 1): score 0.31; PSYGENET; 4 papers
- NQO2: score 0.31; PSYGENET; 1 papers
- NPY5R: score 0.31; PSYGENET; 2 papers
- NRDC: score 0.31; PSYGENET; 2 papers
- NTS: score 0.31; PSYGENET; 2 papers
- PIK3R1: score 0.31; PSYGENET; 2 papers
- RFX4: score 0.31; PSYGENET; 1 papers
- RGS4: score 0.31; PSYGENET; 1 papers
- SAT1: score 0.31; PSYGENET; 1 papers
- SLC6A1: score 0.31; PSYGENET; 1 papers
- SRD5A2 (steroid 5 alpha-reductase 2): score 0.31; PSYGENET; 1 papers
- TFAP2B: score 0.31; PSYGENET; 1 papers
- XRCC5 (X-ray repair cross complementing 5): score 0.31; PSYGENET; 1 papers
- LRP8: score 0.31; PSYGENET; 1 papers
- GHS (Goldenhar syndrome): score 0.31; PSYGENET; 1 papers
- KLF11 (KLF transcription factor 11): score 0.31; PSYGENET; 1 papers
- GALR3: score 0.31; PSYGENET; 1 papers
- PER3: score 0.31; PSYGENET; 1 papers
- SEMA5A: score 0.31; PSYGENET; 1 papers
- NRXN3: score 0.31; PSYGENET; 1 papers
- CARTPT: score 0.31; PSYGENET; 4 papers
- HERPUD1: score 0.31; PSYGENET; 1 papers
- SIGMAR1: score 0.31; PSYGENET; 1 papers
- TESK2: score 0.31; PSYGENET; 1 papers
- C1D: score 0.31; PSYGENET; 1 papers
- PDE10A: score 0.31; PSYGENET; 1 papers
- LILRA1: score 0.31; PSYGENET; 1 papers
- ZCCHC14: score 0.31; PSYGENET; 1 papers
- KANK1: score 0.31; PSYGENET; 1 papers
- ARC: score 0.31; PSYGENET; 3 papers
- TIPARP: score 0.31; PSYGENET; 1 papers
- SLC17A5: score 0.31; PSYGENET; 1 papers
- AGO1: score 0.31; PSYGENET; 1 papers
- AGO2 (argonaute RISC catalytic component 2): score 0.31; PSYGENET; 1 papers
- CNTN6: score 0.31; PSYGENET; 1 papers
- SLCO3A1: score 0.31; PSYGENET; 1 papers
- GEMIN4: score 0.31; PSYGENET; 1 papers
- TAS2R16: score 0.31; CTD; 2 papers
- IPO11: score 0.31; PSYGENET; 1 papers
- PCDH12: score 0.31; PSYGENET; 1 papers
- SPG21: score 0.31; PSYGENET; 1 papers
- CYTL1 (cytokine like 1): score 0.31; PSYGENET; 1 papers
- UBAP2 (ubiquitin associated protein 2): score 0.31; PSYGENET; 1 papers
- ANKRD7: score 0.31; PSYGENET; 1 papers
- DSCAML1: score 0.31; PSYGENET; 1 papers
- NLGN4X: score 0.31; PSYGENET; 1 papers
- HAMP: score 0.31; PSYGENET; 1 papers
- NKAIN1: score 0.31; PSYGENET; 1 papers
- STON2: score 0.31; PSYGENET; 1 papers
- GOLM2: score 0.31; PSYGENET; 1 papers
- OSBPL5: score 0.31; PSYGENET; 1 papers
- CNTN4: score 0.31; PSYGENET; 1 papers
- NKAIN2: score 0.31; PSYGENET; 1 papers
- THEMIS (thymocyte selection associated): score 0.31; PSYGENET; 1 papers
- ADCY5: score 0.30; PSYGENET; 1 papers
- BHMT: score 0.30; PSYGENET; 1 papers
- CARS1: score 0.30; PSYGENET; 1 papers
- CDH5: score 0.30; PSYGENET; 1 papers
- CDH8: score 0.30; PSYGENET; 1 papers
- CDH9: score 0.30; PSYGENET; 1 papers
- CDH10: score 0.30; PSYGENET; 1 papers
- CDH18: score 0.30; PSYGENET; 1 papers
- CFTR: score 0.30; PSYGENET; 1 papers
- CYP2B6: score 0.30; PSYGENET; 2 papers
- ECHS1: score 0.30; PSYGENET; 1 papers
- EGF: score 0.30; PSYGENET; 2 papers
- EGFR: score 0.30; PSYGENET; 1 papers
- EP300: score 0.30; PSYGENET; 1 papers
- EPHA8: score 0.30; PSYGENET; 1 papers
- FKBP5: score 0.30; PSYGENET; 1 papers
- FOLR1 (folate receptor alpha): score 0.30; PSYGENET; 1 papers
- FSHB: score 0.30; CTD; 1 papers
- GFAP: score 0.30; PSYGENET; 1 papers
- HDAC2: score 0.30; PSYGENET; 1 papers
- IL17A: score 0.30; PSYGENET; 1 papers
- LHB: score 0.30; CTD; 1 papers
- MBP: score 0.30; PSYGENET; 1 papers
- MMP2: score 0.30; PSYGENET; 1 papers
- NAP1L4: score 0.30; PSYGENET; 1 papers
- SLC67A1: score 0.30; PSYGENET; 1 papers
- PDE4B: score 0.30; CTD; 1 papers
- RASGRF2 (Ras protein specific guanine nucleotide releasing factor 2): score 0.30; PSYGENET; 1 papers
- REN: score 0.30; PSYGENET; 2 papers
- RFC1: score 0.30; PSYGENET; 1 papers
- TF: score 0.30; CTD; 2 papers
- PHLDA2: score 0.30; PSYGENET; 1 papers
- VWF: score 0.30; PSYGENET; 1 papers
- GGH (gamma-glutamyl hydrolase): score 0.30; PSYGENET; 1 papers
- TBX19: score 0.30; CTD; 1 papers
- BAG3: score 0.30; PSYGENET; 1 papers
- ST18: score 0.30; PSYGENET; 1 papers
- GPHN: score 0.30; CTD; 1 papers
- RACK1: score 0.30; PSYGENET; 1 papers
- CDK20: score 0.30; CTD; 1 papers
- TAGLN3 (transgelin 3): score 0.30; PSYGENET; 1 papers
- NMUR2 (neuromedin U receptor 2): score 0.30; PSYGENET; 1 papers
- PCDH10: score 0.30; PSYGENET; 1 papers
- ANAPC1: score 0.30; PSYGENET; 1 papers
- PPP1R1B: score 0.30; PSYGENET; 1 papers
- SLC46A1: score 0.30; PSYGENET; 1 papers
- NPSR1: score 0.30; PSYGENET; 1 papers
- MIR382: score 0.30; PSYGENET; 1 papers
- NPS: score 0.30; PSYGENET; 1 papers
- SNORA54 (small nucleolar RNA, H/ACA box 54): score 0.30; PSYGENET; 1 papers

Disease: Alcoholic Intoxication, Chronic
UMLS: C0001973
